Compound: ESTRADIOL BENZOATE
Species: Homo sapiens
Database: Probes & Drugs

Targets (15):
- SHBG (sex hormone binding globulin): biochemical pActivity 5.94
- FYN (FYN proto-oncogene, Src family tyrosine kinase): cellular pActivity 4.64
- ADRA2C (adrenoceptor alpha 2C): cellular pActivity 5.03
- PGR (progesterone receptor): biochemical pActivity 5.46
- AR (androgen receptor): biochemical pActivity 8.08
- SLC6A4 (solute carrier family 6 member 4): cellular pActivity 5.57
- LMNA (lamin A/C): biochemical pActivity 5.45
- ATM (ATM serine/threonine kinase): biochemical pActivity 4.75
- ESR1 (estrogen receptor 1): agonist; cellular pActivity 7.47
- ESR2 (estrogen receptor 2): agonist
- HTR2B (5-hydroxytryptamine receptor 2B): cellular pActivity 5.04
- SKA: biochemical pActivity 5.66
- SLC6A2 (solute carrier family 6 member 2): cellular pActivity 4.76
- NR3C1 (nuclear receptor subfamily 3 group C member 1): cellular pActivity 5.46
- ADORA3 (adenosine A3 receptor): cellular pActivity 4.78
